# Recent changes in speed/amount of moving or speaking 20518

Organism: Homo sapiens
Source: Enrichr library UK Biobank GWAS v1
Set type: genes mapped to variants associated with a trait
Resource: https://www.ukbiobank.ac.uk/tag/gwas/

Genes (31):
- GNG2 (G protein subunit gamma 2)
- KLF7 (KLF transcription factor 7)
- SLC38A4 (solute carrier family 38 member 4)
- MALRD1 (MAM and LDL receptor class A domain containing 1)
- RAP2A (RAP2A, member of RAS oncogene family)
- TANC2 (tetratricopeptide repeat, ankyrin repeat and coiled-coil containing 2)
- HES1 (hes family bHLH transcription factor 1)
- TRIB2 (tribbles pseudokinase 2)
- SMCO4 (single-pass membrane protein with coiled-coil domains 4)
- TBR1 (T-box brain transcription factor 1)
- CACNG3 (calcium voltage-gated channel auxiliary subunit gamma 3)
- TMEM38B (transmembrane protein 38B)
- VEGFC (vascular endothelial growth factor C)
- GUCA2B (guanylate cyclase activator 2B)
- KRABD4 (KRAB domain containing 4)
- MANEA (mannosidase endo-alpha)
- CACNA2D3 (calcium voltage-gated channel auxiliary subunit alpha2delta 3)
- HAS2 (hyaluronan synthase 2)
- CSMD1 (CUB and Sushi multiple domains 1)
- TGFBR3 (transforming growth factor beta receptor 3)
- SLC6A17 (solute carrier family 6 member 17)
- SLITRK1 (SLIT and NTRK like family member 1)
- MAGEA1 (MAGE family member A1)
- GPR158 (G protein-coupled receptor 158)
- IRF8 (interferon regulatory factor 8)
- JRKL (JRK like)
- ZNF254 (zinc finger protein 254)
- MAP2 (microtubule associated protein 2)
- ADAM28 (ADAM metallopeptidase domain 28)
- RPLP1 (ribosomal protein lateral stalk subunit P1)
- CDH23 (cadherin related 23)
